Organism: Homo sapiens
Source: miEAA, GO Annotations indirect mature

microRNAs (8):
hsa-miR-215-5p, hsa-miR-191-5p, hsa-miR-487a-3p, hsa-miR-124-3p, hsa-miR-183-5p, hsa-miR-181a-5p, hsa-miR-192-5p, hsa-miR-377-3p

microRNA set: glomerular mesangial cell proliferation (GO:0072110)
